Organism: Homo sapiens
Source: miEAA, miRBase Seed family mature

microRNAs (1):
- hsa-miR-12120

microRNA set: AAGGAAC
